Organism: Homo sapiens
Source: Enrichr library Virus-Host PPI P-HIPSTer 2020
Set type: human proteins that interact, or are predicted to interact, with a virus or viral protein
Resource: http://phipster.org/

Genes (27):
ELAVL1, YWHAE, STAT3, RB1, CTNNB1, SFN, ESR1, VCAM1, BAG3, TK1, ATM, YWHAG, MDM2, YWHAZ, VCP, NPM1, STAT1, YWHAQ, TAP2, GRB2, SQSTM1, RBL2, SRC, BRCA1, TERF2,
YWHAH, YWHAB

Gene set: Human papillomavirus type 34 early protein (gene: E1)
